Gene list: PMC6937212-41388 2019 953 MOESM3 ESM.xlsx-HER2 up-regulons-Gene Name ERBB2
Species: Homo sapiens
Database: Enrichr library Rummagene kinases
Study: PMC6937212
Set type: gene sets mined from supplementary tables of open-access papers
Resource: https://rummagene.com/

Genes (1231):
ARHGDIB, ACTG2, RORA, CCDC80, ELOVL7, SERPINB7, ZDHHC18, DDAH1, CHD2, VSNL1, CCND1, ZCCHC2, HSP90AA1, HMGCR, NDRG1, ADGRF5, PLOD2, ATF5, CDC42SE1, ICAM4, NPAS2, NOL7, PKN1, SMC6, SMCR8,
LCE3D, BAMBI, STRIP2, TNIK, ATP6V0C, IL18BP, CLCN5, SNX16, CD70, RAB11FIP2, GOLGA7B, NIPBL, ZNF503, FRMPD4, H2BC13, TLDC2, LMO7, CD74, SCG5, UNC93B1, SLFN12L, BCAT1, POSTN, HERPUD1, SHISA5,
SEMA3A, XBP1, CTSV, CXCL2, TM4SF1, HSPBAP1, TRAF1, CENPV, ZNF274, SOX9, SH3TC2, PPP2R5B, MEF2D, KCNJ15, ADAMTS9, CLTB, VPS13A, CASP5, TNC, FLNC, PSMD14, RAB3IP, OSTM1, LCE1C, KCNT2,
GOSR2, MAP1LC3B2, EDN1, SERPINB3, FUCA2, AUP1, HCCS, AP5Z1, SLC8A1, COMMD7, ANO1, IER3, EEA1, GBP1, LPCAT1, CISH, SLC3A2, CD274, SEMA4D, CSGALNACT2, PPP2R2C, FBXO32, PML, ADAMTS6, WWC1,
MAFK, DNAJB6, SLC1A4, TASOR2, FAM219A, ZNF827, ZNF267, ISG15, NFKBIE, FTL, SLC2A6, PODXL, SPRR2G, PHLDA2, OPHN1, ATRX, B4GALT5, GCNT2, REC8, SECTM1, TBX3, LAMA3, BMP1, TJP1, SLC43A3,
WBP4, OSCAR, IRF1, CHD1, TXNIP, PVR, NPPA, KANK4, CCDC88A, DRAM1, PARP9, CYTH3, SESN2, CDH2, CERS4, STC2, PHGDH, CYB5A, TP53INP2, AMPD3, HMGB3, WASHC4, PARP14, IFI27, TMCC3,
ABAT, APC, CHMP5, LSS, CCDC82, NUAK1, RND1, EIF5A2, SPSB1, DNAJA1, STK10, BLTP1, PLA2G4C, SIRAL1, TNFSF15, MT-ND5, GADD45A, RAB5IF, PSG8, TMEM98, PHACTR1, DDX60, CACYBP, NRG1, CDC42EP3,
FRY, VDR, ITPRID2, SPP1, DCBLD2, DNAJB2, LRRC37A2, IQCE, SELPLG, NRROS, ANKRD26, KCNG1, NAV3, OSGIN2, TBC1D9, AKAP8L, CEBPG, FAM171B, HSP90AB1, GOT1, MAF, RMC1, EMP1, PPFIA4, CREBZF,
PPP1R12A, PRDM1, DUSP3, ING3, SLC6A6, OGFR, SRXN1, INHBA, PIK3C2A, SPART, RRM2B, IL33R, ISG20, PRSS23, DOK3, RSRC2, BEX1, APOL2, CLCN7, ETV5, IFITM3, BTN2A3P, SDE2, SLC31A1, SOD1,
NOCT, SLC15A3, RBBP6, GCA, MYD88, TBX18, TNFAIP2, NMI, XAF1, DNAJC6, CBLB, IFIH1, TRIM25, CYSTM1, RUNX3, ZNF668, CCDC93, PEA15, MARCHF4, CALHM5, SLC25A4, BCAN, IFIT1B, IRF9, EPS15L1,
GBP2, CCN1, ARHGAP17, WIPI1, KLF2, ACVRL1, SH3BGR, CCDC149, CNN3, ROBO4, GJA5, JMJD1C, SEC22B, APBA1, HECTD4, BATF3, C2CD2, INHBE, IFITM1, COQ10B, HSPA8, PARD3B, NKTR, FKBP15, TNFSF14,
JUN, ZNF729, TP53INP1, DHCR24, PSG9, PSMB9, MEFV, UGCG, ITGB3, IL7R, FOXO3, INPPL1, ADAMTS12, WDR45B, LHFPL2, MAPKAPK3, SP140, SH2D5, CLU, RIPK2, PIP4K2A, FARP1, SACS, IL1B, LIPE,
HMGCS1, CBS, CEP112, SLC38A5, HMOX1, NIBAN1, BLTP3A, PDCD1LG2, ARTN, TRIM14, ZC3HAV1, COL27A1, PHF11, TNFRSF14, AFAP1L1, DNAH3, TRIB3, CHORDC1, SEMA7A, AIFM2, SAMHD1, TSPAN14, PWWP2B, IFIT1, WARS1,
POPDC3, MALT1, CRYBG3, TRIM16, SYNE1, ADM2, CXCL11, ZNF703, ATF3, STK40, MX2, CIITA, PIP4P1, EEPD1, TRIP11, PDE1C, SYNRG, PSEN2, MX1, SP110, FIG4, HLA-DRB3, KCNQ3, PARP12, CTSB,
CPPED1, SPOCD1, WNT5B, PI4K2A, SOX17, TMEM200A, PELI1, GEM, AKAP9, MMP10, LGALS9C, VPS13C, PRUNE2, H2AC8, PANK3, ABTB2, MAP1B, NLRC4, FAM167B, PPP3CC, ZBTB38, CALCOCO2, CD300C, IL24, PNPLA3,
PFKFB4, ADAMTS14, TRIM16L, SEC11C, EGFL7, BRI3, SAMD9L, KTN1, AK5, SMOC1, ATOSB, GADD45B, ATP6V1B2, IDO1, GOLGB1, PYHIN1, RRP15, FLNB, ARHGAP27, DDR2, MYCT1, HABP4, APOL6, PPIG, RTP4,
NLRP3, DAB2, TRIM38, NFKB2, PTPN21, ATP8B1, OASL, ANKRD52, CADM1, SLC2A3, ENC1, RHPN2, PLAUR, THRB, CENPU, EIF5B, HELQ, TMEM54, RP2, MCTP1, CCNL1, CEACAM7, ATP6V1H, WHAMM, PHACTR2,
MCFD2, RELN, FOLR2, GOLGA4, BEX2, LRATD1, VEPH1, DYNC1H1, PTPRR, RNF145, SLC22A4, TAPBP, CCNJL, CNDP2, PPM1K, SERPINB8, FGFR1OP2, ASAP1, CCL20, PAPPA2, SYT7, L1CAM, SLIT2, PNP, LCP1,
HPCAL1, TGM2, TAF13, DNMBP, SOWAHC, FDFT1, RHPN2P1, CTSL, PALS1, CSRNP2, FOSL1, APOL4, WNT9A, SNX2, ADRA1D, DAPK3, ZNF208, IFI44L, ITPRIP, UBB, KIF5B, LYPD6, ANTXR2, PATL1, LRATD2,
APOL1, NEDD4, RGS2, DOHH, ALPL, HLA-DOB, FILIP1, HSPA9, NEU1, FLCN, BNIP3, NT5E, TIE1, FXYD5, RBM41, MAPK8IP2, HERC3, KLF4, MVD, CASP7, TMEM171, SLAMF7, CXCL3, ERAP1, BIRC3,
ABCA1, RPS27L, CLTA, ICAM1, PLPP3, MNDA, CLK3, ZFC3H1, AHSA1, TNFSF13B, SEC61A2, LACC1, SLFN12, FMN1, NSDHL, CPED1, ZNF622, LGALS3BP, BIN1, BAZ2B, CYP2U1, CDV3, ATXN2L, KCTD5, SYNE2,
ROCK2, DNAJB9, IL1RN, PROSER1, FKBP4, DUSP4, SPATS2L, LCE3B, CPQ, KBTBD8, SPATA18, IFITM2, ANXA3, SERPINB2, DNTTIP2, IFI44, RSF1, TTC7A, KCNJ2, ARHGAP23, DSCAM, PSME1, PNN, GLA, APOL3,
QRSL1, MELTF, OTUB2, MYO5C, FST, NRK, ZEB1, ESM1, GGTLC1, ADAR, GPR176, CXCL1, KRT33A, CLK1, NFAT5, NIPA1, GLRX, OLAH, ACOT7, MICU2, LRRC37A, GFPT2, RTL9, DCP1A, CXCL10,
CSRNP1, CCAR1, PGM3, NFE2L3, PSMA5, ALPK2, VIPR1, MAFG, UBE2S, WDR44, EDA2R, PCDH7, TIGAR, RESF1, ABCA12, PRRG4, SNX10, HSP90AB3P, SULT1B1, RCN1, AGTR1, PSMB10, IL15, PLCB4, MMP8,
CBR3, NTN1, CALR, JDP2, ZBTB21, PIK3R3, COL8A1, CCDC9B, OAS3, MMP3, CAPN5, TDRD7, IFRD1, BST2, TLN2, NCF2, KMO, CLDN1, KRT80, ACER3, LRRC37B, IL7, TRIM26, TAB3, DTX3L,
NCAM1, CAVIN3, PCK2, XDH, ADM, CHRNB1, KIF20B, SH3PXD2B, PPID, LPIN1, NEMF, TIMP3, FOXA1, YRDC, PARP10, UFM1, EPSTI1, PTX3, CYP1A1, PPP1R15A, ARFGEF3, ASNS, DLC1, SYT1, CITED2,
NTN4, CHML, ATP6V0A4, GGTLC3, PSMB8, CCL5, ZSWIM6, EMC7, PAPSS2, DNAJB4, DPP4, PCGF5, DGKD, SLC30A1, BNIP1, IRF7, LRRC15, UTRN, GRAMD2B, CXCL5, CCDC66, CENPF, THEMIS2, SLC8B1, VPS26C,
LGALS9, GGT1, SPAG1, PCSK9, PSME2, FDPS, SERPING1, FXR2, OAF, RHEB, NABP1, SLFN5, SLTM, SC5D, H2AC4, TMEM255B, AFF3, RANBP2, ARHGAP26, SH3RF1, P4HA2, ALDH1L2, VPS37A, PRR5L, MICA,
STX12, TLR4, CEP85L, UAP1L1, CFH, SYT14, CSF2, RUSC2, ALOXE3, CDKN1A, ACACA, LAMP3, LCE1E, SERPINE2, WLS, MBOAT7, MMP19, IL15RA, HDAC9, CEACAM21, TACR2, CSF3, CREB3L1, SOCS2, RBCK1,
ATP6V1G1, DMPK, VCAN, GTPBP2, C1QTNF1, CRY1, ME1, CYB5R2, SOAT1, BID, ROCK1, TRANK1, KRT8, ARMCX3, SECISBP2L, SBDS, BRWD1, MAP1A, HSPA1B, WWC2, LY6E, FAP, BTN2A2, REPIN1, MGLL,
ANKRD12, KRT75, PDP1, SOCS1, STC1, CD47, MTHFD2, PTPRK, ADAMTS1, RAB3GAP1, ANXA1, NFASC, CCSER2, DGKG, ATP2A1, ENGASE, AFF1, TMEM51, TNIP3, TAP1, FYB1, HSPA1A, SP140L, FAM107B, POU2F2,
GBP3, SAV1, DNAJB1, ARHGEF37, CAP2, DLG1, IFI27L1, LCE3A, IL36G, SLC46A3, CHN1, HAS2, GBP5, AFF4, ANXA5, TMEM40, RIF1, ALOX5AP, UBD, NRIP3, VGLL3, TARS1, ATP2B1, RABGGTB, CYB5R1,
PLEKHF1, MICB, LRRC8E, PLK3, FICD, TAF1D, OLFML3, IER5, GRIP2, LRRFIP2, OAS1, MB21D2, HLA-DRA, UBR3, RCHY1, AKIRIN1, CEACAM6, NECAP1, FAM180A, GSTO1, ASPM, CERT1, DST, FAM91A1, SAR1A,
CXCL9, TTC14, TRIML2, PTPN12, NRCAM, EPG5, STX11, LRTM3, SLC22A1, HEXB, PTGIR, MAP1LC3B, TDO2, TRPV3, SLC25A25, ABI3BP, SPX, VAMP2, CTSS, SNAPC1, ATP6V0D2, ATP10A, RELB, STIP1, PARP8,
SHFL, ATP6V0A1, PLEKHM1, SMG1, KIF13B, SLCO2A1, ANKFY1, SPRR2A, INSIG1, AEN, MYO1B, SPRR2B, ITSN2, KLHDC7B, RTL3, RUBCN, SLC17A5, PLCXD2, ARRDC4, ZNFX1, AREG, BDP1, TNFRSF9, INPP4B, PATL2,
SERPINB4, IL4I1, IL1R1, SLC2A14, MACF1, CPEB4, TRAFD1, FNIP2, PANX1, SORT1, SMURF2, C1S, MSX2, STARD4, RNF6, CASP4, CPNE7, PDZD2, TPP1, GGT3P, NCKAP5L, HSPB1, RSAD2, MLLT11, HCLS1,
PANX2, HSPH1, FCRLA, PNPT1, HLA-DRB4, BLZF1, PDE2A, ZNF107, AASS, IL36B, MBD1, BRCA2, UBR4, TNFSF9, THBS1, NGF, MAP2, MAP1S, LARP6, AKAP12, SLC12A4, NEDD4L, CYLD, HSPA4L, LYST,
CMTR1, MAFF, FASN, CAPN2, NUPR1, RALA, TUBE1, STAT2, SLC22A5, FZD4, IRX4, ATF7IP, UBA7, ARHGAP29, HSPD1, QPRT, FGF5, CHST3, FBN2, EIF2AK2, HELZ2, PSG1, FGF1, VLDLR, ACSL5,
BAG3, ZNF618, CLIP1, TNIP1, ANKRD11, PLSCR1, SQSTM1, CHAC1, BTN2A1, IDH1, MDM2, GDF15, ALAS1, ATP6V0B, HECW2, MLKL, USP18, MFSD12, FNIP1, PSG6, SH3BP5L, LCE3C, CARD6, RHOJ, CENPE,
TEX29, PSG3, KRT18, SMC5, GLT8D2, CARS1, CMPK2, RIGI, GRAMD1B, LPXN, SLC28A3, SPINK1, SNAP23, GGT2P, DNAJC2, DUSP14, ENO2, OSBP2, GBE1, PMAIP1, EFR3B, KITLG, PINLYP, AKR1B1, PLEKHB2,
STX3, SLC16A2, IFIT2, ABHD3, TMEM156, DDIT3, LGALS9B, TMBIM1, PPIF, SPHK1, TLR3, PCBD1, UBQLN1, FAM13B, ABCC2, IL6, TFAP2C, HSPB8, AHNAK2, DOCK8, DENND2A, BTG3, XRN1, ARL4C, RND3,
ZFYVE26, CLIP4, MAP2K3, NR1D1, NPC1, FRMD5, ATP6V1E1, DUSP5, FTH1, HFE, SH3RF3, IFI35, CYFIP2, ESF1, SPRR2D, CSMD3, TRIM36, TRIM11, IFI27L2, CDK18, SASH1, DOCK10, CHPT1, ZNF91, LIG4,
FRAS1, NREP, GFPT1, PABPN1, PARP6, MMP1, KDM6B, N4BP1, GPX3, SLC7A11, HOXB9, ZNF697, FADS2, ARHGEF2, HSP90AA4P, EEIG1, ANKRD40, THY1, TSPYL2, CCND2, GAD1, TIMP2, TAP2, SYNM, PLPP4,
TLR2, TUFT1, USP41P, F3, PLK2, MPP4, CALCRL, COL5A3, LCE3E, SUCO, TENT5A, PIGQ, ATP6V1D, SLAMF8, FOLR3, PSG4, TRIM56, NEXN, XPC, GCC2, DNAH11, OSGIN1, TRIM21, SLC35G2, DHX58,
SAP30BP, LRRC37A3, IFIT3, SPRR2F, MCOLN3, OPTN, BOD1L1, ZNF99, FIBCD1, TNF, MFAP5, WSB1, CCL2, MSX1, CLDN14, CLCN6, HERC6, LDLR, KLHL21, TMX2, IL6R, NALF2, PAPPA, TXNDC9, YARS1,
NATD1, LATS2, ELOVL6, SP100, IL1A, SORBS2, IL6ST, PSAT1, OSBPL3, TNFAIP3, IFI30, ZEB2, SLC41A2, NLRC5, ANKRD1, EHD1, H2BC5, IGFBP3, SLC39A14, MGAT4A, KCTD4, RIOK2, ABL2, TOP3B, ABRACL,
HSPA5, CXCL6, TINAGL1, OAS2, HS3ST2, UBE2L6, ANGPT4, ZFAND2A, IL12RB1, PLA2G4E, ATP6V0E1, GPNMB, MT-ND6, HLA-DRB5, SLC66A1, DHRS2, VAMP1, ADCY1, DAPP1, ARHGEF28, ARID4A, ALKBH6, TMEM119, GLS, CEP290,
TPRA1, NBEA, KPRP, GPRC5B, LCN2, STAT1, CMTR2, TXNRD1, CLGN, HLA-DMB, UPP1, DDX52, CDCP1, KSR1, TPR, EPHA4, TRIB1, ZFAND5, ARID3B, CARD11, C2CD2L, RRAGC, CCDC85B, SLC6A9, CASP8AP2,
ADCY7, CMKLR2, LCE1B, GGTLC2, PLAAT3, JMJD6, HLA-DRB1, KIF21B, DNHD1, PSG7, ATP2C1, CEACAM5, SEC24A, OXSR1, OGT, B2M, LAP3, LTV1, FNDC3A, BATF2, SPRR2E, DOCK9, RAD50, ETS1, CEACAM1,
ERBB2, FYRD1, MME, PSMA3, RYR2, LY96
